Organism: Homo sapiens
Source: Enrichr library GTEx Aging Signatures 2021
Set type: genes differentially expressed between older and younger samples
Resource: https://gtexportal.org/

Up-regulated or higher (250):
KIF26B-AS1, RGS13, RNU6-564P, RPL12P6, SEPHS1P2, MARK2P11, ABCF2P1, LAX1, CMA1, LOC100421094, CCR2, LINC01484, OR7E12P, AGAP1-IT1, LINC02273, DDX11L9, EIF1AX-AS1, DRD1, IFNG, LINC00989, RPL23AP37, LINC02227, OR52J1P, HTR3D, RN7SKP49,
KRT18P24, PBX1-AS1, VN1R11P, OR4K11P, GPR174, CD69, PUDPP3, OPA1-AS1, RPL23AP27, CD4, SNORD35A, HSPD1P5, LOC391711, GREM1-AS1, HSD3B2, PKD1P2, C16orf89, SAMM50P1, RNU1-83P, RPS3AP37, OR6C74, LOC101928335, LOC100421336, LOC100420801, POU5F1P4,
LOC101929538, LHFPL7, OR5P4P, RN7SKP213, RPL23AP55, GNL2P1, FDPSP9, OR10G9, COL4A6, FCGR3A, OR2W5, RPL22P7, RN7SL263P, LINC01697, TSPY13P, RSPO3, RN7SL775P, C11orf21, CGB1, DEFB126, RN7SL471P, RN7SL15P, OR2A42, FAM27C, RPL7AP60,
RPL7P12, PPIAP91, SNORD116-23, IGFBP5, PODN, LOC100422263, HMGB3P4, HMGB3P10, LINC02884, CBLN4, C1QC, STEAP3-AS1, RN7SKP253, CXCL13, LOC105371267, TLR7, FGF10, DUX4L9, MMP26, HCG17, CSF1R, CST9, LOC100420580, P2RY12, GSX2,
PTCHD4, OR7E100P, AMD1P1, FAM180B, SLC12A9-AS1, LINC01497, RN7SL648P, CD3G, TNFSF8, FNDC9, MTRF1LP1, LINC00319, PLAC4, LINC02829, SNORA80D, RNU6-1048P, LOC647132, HIF3A, COL4A2-AS1, OR52E6, IFNA8, MYO16-AS1, LINC00028, RPL21P65, CCL19,
LY9, TBC1D3L, F11, MS4A6A, TUBAP12, LOC100420540, RN7SL32P, TREM2, ITGAD, ACTBP12, LINC00460, PLA2G4C-AS1, C1QTNF7, ZNF366, LINC01527, VN1R103P, RPL21P46, MTCO3P21, MTCO2P18, MTCO1P15, MTCO3P31, PKD1P5, CTSE, VHLL, LINC02237,
RNA5SP108, LOC100287856, MYCBP2-AS2, FAM197Y8, MPEG1, GZMA, LOC100421154, MBL3P, SSX7, RPL9P32, OR10X1, ISLR, SLC14A1, MBD3L3, RNASE6, P2RY13, HSPE1P26, TARS2P1, KIF3AP1, ZFY-AS1, PRELP, LOC100128939, RN7SL330P, LINC01916, SMASR,
LOC101928952, RPS3AP16, C1QA, RPL23P3, SEC24AP1, HMGN1P15, CLEC4E, INTS6L-AS1, APOC2, RPL7AP46, LINC01951, YRDCP2, JCHAIN, LINC00278, CLEC4OP, RPL36AP21, ART4, LOC401442, LOC107985432, HLA-DQB1-AS1, RPL7L1P12, RN7SL130P, LOC653653, LINC02620, LINC00836,
LINC00845, GPR34, RPL7P56, LOC100420119, LOC107985688, ARL14, OR2B11, CLSTN2, KAT7P1, PTGDR, MAS1L, LMO7DN-IT1, CILP, UTS2, RPS27AP1, RPL21P3, MTND4P23, MTND4P26, MFAP5, TBC1D3D, RBP2, SELENOP, C11orf87, FOLR2, RPS3AP43,
LINC02877, RNA5SP203, CBS, SALL4P1, EGFR-AS1, RPL5P25, RPS6P16, LOC100422398, HOXD10, PPIAP30, GZMK, OR52Q1P, RPS2P3, RN7SL610P, LOC101927745, TMEM92-AS1, LINC02873, LOC100419447, CPA3, DISC1-IT1, CLEC7A, CD3E, ANGPTL7, OPN4, SRGAP3-AS4

Down-regulated or lower (250):
ACOD1, ADAM3A, AGGF1P8, AHCYP5, ASS1P14, BANCR, BNIP3P3, BNIP3P34, BNIP3P8, C1QL2, C6orf15, CCL22, CCT6P2, CDY2B, CGB8, CHI3L1, CNGB3, CRCT1, CRYGEP, CSN3, CTAGE15, CYP2AC1P, CYP2C19, DACT2, DCD,
DSC1, EEF1A1P16, EEF1A1P28, FAM230E, FAM90A12, FARSA-AS1, FGFR3P6, FMO11P, FOXN3P1, GAGE12H, GAGE12J, GCG, GKN1, GMCL1P2, GOLGA2P2Y, GOLGA8DP, GPR151, GPS2P1, GSTM1, GYPA, H2BC10, HCG14, HNRNPA1P17, HOXD12, HTN3,
IFNA21, IL38, KIR3DL3, KPLCE, KPRP, KRT1, KRT18P48, KRT2, KRTAP11-1, KRTAP16-1, KRTAP3-3, LCE1C, LGALS7, LINC00273, LINC00297, LINC00589, LINC00644, LINC01036, LINC01047, LINC01602, LINC01618, LINC01623, LINC01781, LINC01861, LINC01920,
LINC02082, LINC02217, LINC02239, LINC02303, LINC02324, LINC02365, LINC02483, LINC02653, LINC02760, LINC02917, LNCSRLR, LOC100128334, LOC100128610, LOC100131685, LOC100419319, LOC100419761, LOC100420386, LOC100420983, LOC100533634, LOC101927023, LOC101927827, LOC101928253, LOC101928618, LOC101929022, LOC101929269,
LOC101930041, LOC102724594, LOC105378328, LOC107986237, LOC345576, LOC391092, LOC643067, LOC729654, LORICRIN, LSP1P1, MAGEA9, MARK2P13, MRGPRX7P, MRGPRX9P, MRM3P2, MT1A, MTND1P16, MTND6P3, MYBPHL, MYF5, NCKAP5-AS2, NDUFA12P1, NDUFA3P6, NEK4P1, NHEG1,
NMB, NOL4L-DT, NPM1P17, NPPB, NSRP1P1, NT5DC1P1, OLIG3, OR10A7, OR10G2, OR13C8, OR13Z1P, OR1A2, OR1L1, OR1M1, OR2AM1P, OR2G1P, OR2L9P, OR2M4, OR4A1P, OR4C3, OR4F2P, OR4K1, OR4K3, OR4N4, OR4V1P,
OR52H1, OR52I1, OR5B21, OR5H5P, OR5P1P, OR7E108P, OR7E145P, OR7E158P, OR8A2P, OR8U1, OVAAL, PABPC5-AS1, PANCR, PIGUP1, PIP, PLA2G2E, POU4F3, POU6F2-AS1, PPIAP45, PPY2P, PRAMEF31P, PRB4, PRLH, PSMC1P2, PTTG3P,
RBBP4P3, RBBP4P4, RDXP3, REG3G, RGS4, RN7SKP113, RN7SL200P, RN7SL280P, RN7SL310P, RN7SL384P, RN7SL426P, RN7SL510P, RN7SL650P, RNU4-57P, RNU5A-1, RNU6-250P, RNVU1-2, RNVU1-24, RNY4P36, RPL17P41, RPL21P18, RPL21P37, RPL23AP52, RPL31P2, RPL31P33,
RPL34P35, RPL34P6, RPL5P20, RPL5P22, RPL5P9, RPL6P3, RPL7AP41, RPL7P13, RPL7P18, RPL7P19, RPS14P7, RPS15AP8, RPS15P1, RPS17P10, RPS18P7, RPS20P17, RPS6P12, RPSAP62, RPSAP73, SCHLAP1, SEPTIN7P6, SERPINA3, SF3B4P1, SIK1, SLC9B1P5,
SMAD1-AS1, SNORA19, SOD1P1, SOST, SPDYE17, SPP2, SQLE-DT, SYT10, TAAR2, TAS2R16, TAS2R42, TBC1D3E, TFGP1, TGFA, TGM6, TNFRSF9, TRHR, TRIM51CP, TRIM77BP, TTTY5, TTTY7B, UBD, UGT2B10, WFDC2, ZNF603P

Gene list: GTEx Testis 20-29 vs 30-39
